# MICOS complex

Organism: Danio rerio
Source: Gene Ontology annotations
Aspect: cellular component
Evidence codes: IBA biological aspect of ancestor; IEA electronic annotation; ISS sequence or structural similarity

Mitochondrial inner membrane complex involved in maintenance of crista junctions, inner membrane architecture, and formation of contact sites to the outer membrane. In Saccharomyces cerevisiae the complex has six subunits: MIC10, MIC12, MIC19, MIC26, MIC27, and MIC60.

Genes annotated directly (6):
- chchd6b (coiled-coil-helix-coiled-coil-helix domain containing 6b): part of, IEA; IBA
- chchd6a (coiled-coil-helix-coiled-coil-helix domain containing 6a): part of, IEA; IBA
- chchd3b (coiled-coil-helix-coiled-coil-helix domain containing 3b): part of, IEA
- chchd3a (coiled-coil-helix-coiled-coil-helix domain containing 3a): part of, IEA
- apooa (apolipoprotein O, a): part of, IEA
- micos13 (mitochondrial contact site and cristae organizing system subunit 13): part of, ISS; IBA

Identifier: GO:0061617
Synonyms: Fcj1 complex; MINOS complex; mitochondrial contact site and cristae organizing system; MitOS complex
Parent terms: is a inner mitochondrial membrane protein complex
